# piecemeal microautophagy of the nucleus

Organism: Rattus norvegicus
Source: Gene Ontology annotations
Aspect: biological process
Evidence codes: IBA biological aspect of ancestor

Degradation of a cell nucleus by microautophagy.

Genes annotated directly: involved in, IBA (15):
- Rb1cc1 (RB1-inducible coiled-coil 1)
- Atg2a (autophagy related 2A)
- Snx7 (sorting nexin 7)
- Ulk2 (unc-51 like autophagy activating kinase 2)
- Ulk1 (unc-51 like autophagy activating kinase 1)
- Ulk3 (unc-51 like kinase 3)
- Atg9a (autophagy related 9A)
- Atg2b (autophagy related 2B)
- Atg5 (autophagy related 5)
- Atg4d (autophagy related 4D, cysteine peptidase)
- Atg12 (autophagy related 12)
- Atg13 (autophagy related 13)
- Atg4b (autophagy related 4B, cysteine peptidase)
- Atg9b (autophagy related 9B)
- Atg7 (autophagy related 7)

Identifier: GO:0034727
Synonyms: PMN
Parent terms: is a microautophagy; is a nucleophagy
